Relations of Saccharomyces cerevisiae GUP1 in curated interaction databases, through Pathway Commons

GUP1 interacts with NAB2 (BioGRID) [PMID 19840948].